Disease: Idiopathic Basal Ganglia Calcification 5
Species: Homo sapiens
Database: Rat Genome Database disease ontology annotations
Identifier: DOID:9004933
Synonyms: IBGC5
Parent terms: is a basal ganglia calcification
Evidence codes: IAGP association of genotype and phenotype

Genes annotated directly (1):
- PDGFB (platelet derived growth factor subunit B): IAGP from ClinVar; IAGP from OMIM; IAGP from ClinVar PMID:20301594; 2 more
